regulation of uterine smooth muscle contraction
Xenopus tropicalis, Gene Ontology annotations

Any process that modulates the frequency, rate or extent of uterine smooth muscle contraction.

Identifier: GO:0070472
Synonyms: regulation of myometrial contraction; regulation of myometrial smooth muscle contraction; regulation of myometrium contraction
Parent terms: is a regulation of smooth muscle contraction
Regulates: regulates uterine smooth muscle contraction
Aspect: biological process
Evidence codes: IBA biological aspect of ancestor

Genes annotated directly (1):
- setd3 (SET domain containing 3, actin N3(tau)-histidine methyltransferase): involved in, IBA
